NMDA selective glutamate receptor complex (GO:0017146)
Rattus norvegicus, miEAA, GO Annotations indirect mature

microRNAs (2):
- rno-miR-132-3p
- rno-miR-139-5p
